# Neural retina cell, Retina

Organism: Homo sapiens
Source: CellMarker 2.0
Tissue: Retina
Condition: normal

Marker genes (1):
- RIMS3 (regulating synaptic membrane exocytosis 3): review (PMID 32470375)

Papers: Loss of Function of RIMS2 Causes a Syndromic Congenital Cone-Rod Synaptic Disease with Neurodevelopmental and Pancreatic Involvement. American journal of human genetics 2020 (PMID 32470375)
